Organism: Mus musculus
Source: CellMarker 2.0
Tissue: Brain
Condition: normal

Marker genes (8):
- Cd40 (CD40 antigen): experiment (PMID 29201007)
- Cd80 (CD80 antigen): experiment (PMID 31996236)
- Fcgr2b (Fc receptor, IgG, low affinity IIb): reported as CD32; experiment (PMID 31996236)
- Fcgr3 (Fc receptor, IgG, low affinity III): reported as CD16; experiment (PMID 31996236)
- Itgam (integrin alpha M): experiment (PMID 31996236)
- Nos2 (nitric oxide synthase 2, inducible): reported as iNOS; experiment (PMID 31996236)
- TNF-α: experiment (PMID 31996236)
- TNFα: experiment (PMID 35226341)

Cell type: M1 macrophage, Brain
Cell Ontology: CL:0000863
Papers: Erythropoietin Attenuates Postoperative Cognitive Dysfunction by Shifting Macrophage Activation toward the M2 Phenotype. Frontiers in pharmacology 2017 (PMID 29201007) | Disruption of Midkine gene reduces traumatic brain injury through the modulation of neuroinflammation. Journal of neuroinflammation 2020 (PMID 31996236) | RAGE Inhibitors as Alternatives to Dexamethasone for Managing Cerebral Edema Following Brain Tumor Surgery. Neurotherapeutics : the journal of the American Society for Experimental 2022 (PMID 35226341)
